familial hyperaldosteronism IV
Drosophila melanogaster, Alliance of Genome Resources disease annotations

A familial hyperaldosteronism that has material basis in heterozygous mutation in the CACNA1H gene on chromosome 16p13.

Identifier: DOID:0061250
Synonyms: ALDOSTERONISM, PRIMARY, AND HYPERTENSION; Familial Hyperaldosteronism, Type IV; FH IV; HALD4
Parent terms: is a autosomal dominant disease; is a familial hyperaldosteronism
Evidence codes: IEA electronic annotation

Associated genes (1):
- Ca-alpha1T (Ca[2+]-channel protein alpha[[1]] subunit T): implicated via orthology, IEA based on CACNA1H (Hsa)
